microRNA set: GRIP1
Species: Homo sapiens
Database: miEAA, NPInter mature

microRNAs (19):
- hsa-miR-1290
- hsa-miR-1976
- hsa-miR-21-3p
- hsa-miR-218-1-3p
- hsa-miR-29a-3p
- hsa-miR-29b-2-5p
- hsa-miR-29c-3p
- hsa-miR-3065-3p
- hsa-miR-3126-3p
- hsa-miR-3140-3p
- hsa-miR-370-3p
- hsa-miR-374b-3p
- hsa-miR-380-3p
- hsa-miR-511-5p
- hsa-miR-541-3p
- hsa-miR-591
- hsa-miR-593-3p
- hsa-miR-636
- hsa-miR-767-3p
